# Colchicine

Organism: Homo sapiens
Source: Harmonizome dataset HMDB Metabolites of Enzymes
Set type: metabolite
Association: protein-metabolite associations by manual literature curation
Measurement: association by literature curation

An alkaloid that is a carbotricyclic compound comprising 5,6,7,9-tetrahydrobenzo[a]heptalene having four methoxy substituents at the 1-, 2-, 3- and 10-positions as well as an oxo group at the 9-position and an acetamido group at the 7-position. It has been isolated from the plants belonging to genus Colchicum. (Chemical Entities of Biological Interest Ontology, CHEBI_23359)

Genes (11):
- ABCB1 (ATP binding cassette subfamily B member 1)
- ABCB4 (ATP binding cassette subfamily B member 4)
- ABCC1 (ATP binding cassette subfamily C member 1 (ABCC1 blood group))
- CYP2B6 (cytochrome P450 family 2 subfamily B member 6)
- CYP2C8 (cytochrome P450 family 2 subfamily C member 8)
- CYP2C9 (cytochrome P450 family 2 subfamily C member 9)
- CYP2E1 (cytochrome P450 family 2 subfamily E member 1)
- CYP3A4 (cytochrome P450 family 3 subfamily A member 4)
- SLC22A3 (solute carrier family 22 member 3)
- TUBB (tubulin beta class I)
- TUBB1 (tubulin beta 1 class VI)

Link: http://www.hmdb.ca/metabolites/HMDB15466
